Organism: Homo sapiens
Source: Harmonizome dataset CCLE Cell Line Gene CNV Profiles
Set type: cell line
Association: gene-cell line associations by copy number variation of gene across cell lines
Measurement: copy number variation by microarray

High copy number (628):
MIR378D1, TAPT1, BST1, HMX1, MIR573, MIR4275, LOC285484, SFSWAP, JAKMIP1, RAN, WFS1, SEPSECS-DT, EVC, NCAPG, ZFYVE28, ADGRD1, TAPT1-AS1, S100P, CFAP184, PI4K2B, MXD4, GRPEL1, ZBTB49, MMP17, DHX15,
PPARGC1A, MED28, FGFBP1, CLRN2, SH3TC1, FGFBP2, TADA2B, ZCCHC4, TBC1D14, LOC100129931, TBC1D19, CLNK, QDPR, CD38, RBPJ, STIM2, BLOC1S4, FLJ36777, ADGRA3, GPR78, RNF4, SMIM20, MIR3138, MIR4454, DCAF16,
AFAP1-AS1, SEPSECS, GBA3, HAUS3, FBXL5, ZBED11, CFAP99, EVC2, PUS1, ZNF518B, HTRA3, LOC650293, LINC01257, NKX3-2, NSG1, LYAR, STX18-AS1, LINC01097, LINC01096, CC2D2A, PACRGL, FAM184B, CCKAR, MIR4798, KCNIP4-IT1,
MIR4274, STX18, MIR4800, STX2, CCDC149, TMEM128, LOC100505912, PSAPL1, SEL1L3, LINC01085, ACOX3, LGI2, MRFAP1L1, SLC34A2, MIR5091, MSX1, CYTL1, LINC01587, ANAPC4, TRMT44, CPEB2, CPEB2-DT, C1QTNF7, USP17L13, USP17L15,
USP17L17, USP17L21, USP17L12, USP17L6P, USP17L25, USP17L30, USP17L9P, USP17L19, USP17L5, USP17L18, USP17L10, USP17L11, USP17L20, USP17L26, USP17L22, USP17L28, USP17L29, USP17L24, USP17L27, PDS5A, LOC401127, LIAS, SMIM14, UGDH, RPL9,
UGDH-AS1, ZNF876P, DEFB131A, LOC93622, MAN2B2, MRFAP1, SOD3, UCHL1, PHOX2B, LIMCH1, SHISA3, BEND4, DCAF4L1, SLC30A9, TMEM33, ZNF141, ZNF721, LCORL, ZNF732, MIR548I2, DRD5, CHRNA9, LOC344967, RHOH, MIR4802,
NSUN7, APBB2, RBM47, AFAP1, N4BP2, PIGG, TNIP2, LOC100133461, FAM86EP, OTOP1, ADRA2C, LRPAP1, HGFAC, DOK7, ABLIM2, TTLL11, KIAA0232, LAP3, CRMP1, COX7B2, GABRA4, HS3ST1, MIR572, LDB2, MIR218-1,
RAB28, HSP90AB2P, ULK1, DDX51, TMED11P, RIMBP2, EP400P1, WDR1, CPZ, CTBP1, SLC6A12, LOC100130238, GALNT9, BOD1L1, LOC100130872, SNORA49, LOC574538, EP400, NOC4L, PPP2R2C, B4GALNT3, FBRSL1, CTBP1-DT, IQSEC3, MIR4801,
ARAP2, DTHD1, COMMD8, ATP10D, SLIT2-IT1, PTTG2, RELL1, TMEM156, WDR19, KLHL5, MIR574, RFC1, KLB, FAM114A1, TBC1D1, KLF3-AS1, KLF3, TLR6, TLR1, TLR10, UBE2K, RNF212, IDUA, TMEM175, GAK,
DGKQ, ZNF595, ZNF718, MIRLET7I, LINC01465, MON2, UVSSA, ASPNAT, SLC2A9, MAEA, LETM1, CRIPAK, ATP5ME, SLC49A3, MYL5, FAM193A, NICOL1, NELFA, MIR943, SCARNA22, NSD2, SLC16A7, SUDS3, SLC75A1, ADD1,
NOP14, NOP14-AS1, HTT-AS, GRK4, GABRG1, YIPF7, GNPDA2, GUF1, SH3BP2, HTT, MSANTD1, RGS12, ATP8A1, SLIT2, GABRA2, NINJ2, OCIAD1, OCIAD2, POLN, PCGF3, AKAP3, FGF6, DYRK4, FERRY3, NDUFA9,
GALNT8, RAD51AP1, SORCS2, SPON2, NWD2, PGCKA1, VPS37B, DENR, HIP1R, CCDC62, PGM2, SLC15A4, KCNA6, GLT1D1, FGFRL1, SLC26A1, CWH43, AVPR1A, PPM1H, SLBP, TMEM129, FAM53A, PCDH7, PDE6B, P2RX7,
PROM1, CCDC77, GRXCR1, FOXM1, LOC283440, FKBP4, ITFG2, NRIP2, CACNA1C-AS1, RHNO1, LOC100507424, CACNA1C-IT3, CACNA1C-AS4, WNT5B, FBXL14, LINC00942, MIR3649, LINC00940, DCP1B, MOB2, GPR19, ANKRD52, GABRB1, CIT, BICDL1,
RAD52, SLAIN2, TXK, NIPAL1, CNGA1, CORIN, NFXL1, LOC440117, LINC00944, LINC00943, FGF23, TIGAR, KDM5A, KSR2, ABCA11P, HSPB8, LINC00934, ERBB4, LILRB3, MED13L, LOC100129917, PRB3, ADIPOR2, LRTM2, LINC01252,
CREBL2, TAOK3, ZAR1, SLC10A4, PRKAB1, NUMB, TRIO, MIR1178, TULP3, SRRM4, AACS, KCTD8, TACC3, FGFR3, LINC00939, DPY19L2, SNRNP35, RILPL1, MIR3908, TMED2, RILPL2, KMT5A, HNF1A-AS1, HNF1A, OASL,
C12orf43, WNK1, ACADS, RPLP0, GCN1, PXN-AS1, PXN, DUSP16, TSPAN9, PRB4, FRYL, LINC00507, USP15, PPP1R12A, CPLX1, COX6A1, SIRT4, MSI1, PLA2G1B, GOLGA8A, PARP11, SPPL3, POP5, MLEC, MIR4700,
UNC119B, CABP1, PRMT8, CRACR2A, MPHOSPH9, MTRFR, LOC100507091, CACNA2D4, ERC1, TMEM132B, RFLNA, SCARB1, HCAR3, HCAR1, RSRC2, HCAR2, KNTC1, MARS1, DDIT3, GABARAPL1, OLR1, MAGOHB, TAS2R50, TAS2R20, PRR4,
PRH1, TAS2R13, MIR1233-1, TAS2R10, TAS2R9, MIR1233-2, KLRA1P, PRH2, TAS2R14, TAS2R31, TAS2R19, TAFA2, TRIAP1, LRP6, BCL2L14, GATC, SRSF9, DYNLL1, PITPNM2, NRAV, MIR4304, OGFOD2, ARL6IP4, RNF10, ABCB9,
COQ5, DHX37, KLRC1, KLRD1, MANSC1, LOH12CR2, LIN7A, MIR618, SLC38A2, AFF1, CLEC9A, CLEC7A, CLEC1A, MIR5188, UBC, LOC100506844, ATP23, MBD6, DCTN2, ETV6, KLRC4, TMEM52B, ZCCHC8, APOLD1, BRI3BP,
TMEM132D, TAS2R8, TAS2R7, YBX3, ZNF664-RFLNA, TAS2R43, STK32B, CCDC60, LOC100507377, E2F7, TNFSF15, MIR3612, TAS2R30, GRIN2B, MIR4699, ACSS3, PPFIA2, ANO2, TEC, CTDSP2, MIR26A2, TMEM132C, ZDHHC17, CSRP2, TAS2R42,
TSFM, AVIL, KCNA1, KCNA5, BBS10, OSBPL8, NCOR2, BORCS5, TEAD4, KIF5A, EEF1AKMT3, METTL1, CYP27B1, KLRK1, KLRC4-KLRK1, PRH1-PRR4, PRB2, CCND2, PIP4K2C, INHBC, CACNA1C, NAV3, MIR4478, GLIPR1L1, GLIPR1L2,
PRB1, MIR4784, LOC150776, OS9, CDK4, TSPAN31, MARCHF9, AGAP2-AS1, AGAP2, SLC26A10P, ARHGEF25, B4GALNT1, DTX3, GLI1, INHBE, BEST3, LOC401177, PHLDA1, STYK1, MORN5, DAB2IP, FRS2, CCT2, LRRC10, MIR3913-2,
MIR3913-1, CAPS2, VSIG10, PEBP1, RAB3IP, NAP1L1, BASP1-AS1, BASP1, KLRC3, MORN3, ORAI1, RFC5, WSB2, NDUFA8, KCNC2, ATXN7L3B, MARCHF11, TMEM120B, RETREG1, ZNF622, SLC6A13, MYO10, GLIPR1, KRR1, RNF34,
MZT2A, LINC02249, ANAPC5, CAMKK2, KDM2B, LINC00955, FBXL7, SLC38A1, SCAF11, WHAMMP1, MIR4498, RAB35, ARID2, P2RX4, CNOT2, CHRFAM7A, LOC642846, LINC00987, PZP2P, PZP, TAS2R46, TUBA3D, MIR595, CNPY2, A2M,
A2M-AS1, LINC00612, ARHGAP11A, LINC00689, CHRNA7, MIR5707, ESYT2, IL23A, PAN2, STAT2, APOF, NCAPG2, COQ10A, CS, VIPR2, MITF, MIR4486, NAV2-AS4, E2F8, CSRP3, NAV2-AS5, MRGPRX2, ZDHHC13, LOC100128554, IL7R,
MIR4694, LOC100126784, SPEF2

Low copy number (959):
RD3L, TDRD9, TRMT61A, MOK, LYSET, VESTAR, PPP1R13B-DT, PDCL, DIO3OS, LINC00239, GOLGA5, XRCC3, KLC1, EIF5, CINP, ZBTB42, SIVA1, LINC00605, ATP5MJ, SNORA28, CHGA, COX8C, ASPG, MARK3, MOAP1,
FBLN5, TNFAIP2, MIR4309, ITPK1-AS1, TMEM179, TRAF3, COA8, CKB, ZNF839, MIR203A, ANKRD9, MIR4710, INF2, C14orf180, MIR203B, MIR1247, AKT1, UBR7, BTBD7, KIF26A, BAG5, TECPR2, ADSS1, DIO3, GON7,
ZFYVE21, PPP2R5C, SNORD90, RC3H2, CEP170B, PLD4, AHNAK2, ABHD13, NDUFB1, ATXN3, CPSF2, CRIP1, TEDC1, CRIP2, BTBD6, NUDT14, PACS2, MTA1, GPR132, CLBA1, JAG2, CDCA4, TEX22, TMEM121, LINC02914,
EML1, YY1, MIR382, MIR541, MIR323B, MIR377, MIR369, MIR655, MIR656, MIR487A, MIR485, MIR409, EVL, DEGS2, MIR134, MIR345, MIR154, MIR668, MIR496, MIR412, MIR410, SLC25A29, SLC25A47, MIR654, MIR337,
MIR381, MIR543, MIR380, MIR1185-1, MIR136, MIR411, MIR494, MIR539, MIR493, MIR889, MIR495, SNORD114-31, SNORD114-30, MIR300, MIR379, MIR376B, MIR376C, MIR665, SNORD114-1, SNORD114-6, MIR2392, SNORD114-5, SNORD114-4, SNORD114-14, SNORD114-8,
SNORD114-27, SNORD113-4, SNORD114-29, SNORD113-5, SNORD114-7, MIR1185-2, SNORD114-19, SNORD113-6, SNORD113-7, SNORD114-18, SNORD113-9, MIR127, MIR433, MIR432, SNORD114-9, SNORD114-3, MIR376A1, MIR376A2, MIR299, SNORD114-2, SNORD114-28, MIR431, SNORD114-13, SNORD114-16, SNORD114-10,
MIR487B, RTL1, SNORD114-15, MIR1193, SNORD114-11, SNORD114-17, SNORD114-12, SNORD113-2, SNORD113-1, MEG8, DLK1, BEGAIN, CALM1, PPP4R3A, CATSPERB, TC2N, GPR68, TTC8, TDP1, SPATA7, PTPN21, ZC3H14, FLRT2, CYP46A1, DGLUCY,
SNORA11B, LINC01550, DICER1, MIR3173, SERPINA13P, ATG2B, AK7, PAPOLA, GSKIP, TCL1B, TCL6, TCL1A, SNHG10, GLRX5, SCARNA13, SYNE3, LINC01148, CCDC197, OTUB2, FAM181A, DDX24, FAM181A-AS1, IFI27L2, IFI27, PPP4R4,
SERPINA10, IFI27L1, SERPINA9, SERPINA1, SERPINA11, SERPINA5, SERPINA12, SERPINA4, EXOC3L4, SERPINA3, HSP90AA1, WDR20, LGMN, PPP1R13B, CFHR5, TRIP11, BRF1, MIR770, MEG3, SETD3, SLC24A4, PSMC1, HHIPL1, WARS1, MIR1197,
MIR329-1, SNORD114-25, SNORD114-21, MIR758, SNORD114-22, SNORD114-23, SNORD114-24, SNORD114-20, MIR323A, SNORD114-26, MIR329-2, WDR25, LINC00523, FOXN3-AS2, RPS6KA5, HISLA, GPR65, VRK1, YAF2, ZCRB1, PPHLN1, FCN1, FCN2, MIR3689D1, MIR3689A,
MIR3689C, MIR3689D2, MIR3689E, MIR3689B, MIR3689F, RCOR1, SERPINA6, AMN, ZNF738, GSC, CCNK, CCDC85C, NRDE2, MEG9, LINC00642, FOXN3-AS1, KCNK13, EML5, GXYLT1, CPNE8, ALG10B, KIF21A, ABCD2, REDIC1, PRICKLE1,
LOC401557, PALM2AKAP2, TWF1, PUS7L, IRAK4, CDC42BPB, TMEM154, GALC, MIR4669, UNC79, DICER1-AS1, C14orf132, CNTN1, LRRK2, ERCC6L2-AS1, OLFM1, PRIMA1, ITPK1, NELL2, DBX2, RACGAP1P1, PLEKHA8P1, RXRA, ANO6, BDKRB2,
DYNC1H1, ADAMTS20, MGC45800, MIR1305, DYRK2, LOC100129345, EFCAB11, RPL6, TMEM117, ASB2, ERP29, NAA25, TMEM116, TRAFD1, KCNK10, CAND1, TUNAR, OAS1, PHETA1, LHX5, SDSL, CFAP73, SLC8B1, DDX54, DRC10,
SDS, RITA1, TPCN1, CLMN, SLC6A3, ZBTB26, ZBTB6, ADAM1A, HECTD4, LINC02907, CLEC19A, LINC01018, UBE2QL1, MED10, USP30-AS1, ALKBH2, IRX1, HRK, OAS2, OAS3, DTX1, RPH3A, SH2B3, MAPKAPK5-AS1, ALDH2,
PLBD2, KCTD10, BDKRB1, SDHAP3, SLC2A13, TBX3, DBH, GTF3C4, TTF1, SURF1, SNORD36A, SNORD36C, RPL7A, SNORD24, REXO4, SLC2A6, MED22, SURF6, ADAMTS13, SNORD36B, CACFD1, SURF2, STKLD1, SURF4, OBP2B,
GBGT1, SYT17, FOXN4, SRD5A1, TENT4A, LINC02145, CUX2, USP30, UNG, LINC01019, MAP1LC3B2, LINC00173, RASAL1, MAPKAPK5, PRRC2B, SNORD62A, SNORD62B, PTPN11, MYL2, VHRT, GIT2, MMAB, UBE3B, MRPL36, PLPP7,
UCK1, SARDH, POMT1, IRX2-DT, LINC01020, DDX31, BARHL1, MED27, RALGDS, NSUN2, IFNG, IL26, SAXO6, IL22, SVOP, DAO, SPRING1, TBX5, TBX5-AS1, MIR4277, ACAD10, C12orf76, ANKRD13A, IFT81, GPN3,
VPS29, FAM216A, ATP2A2, ARPC3, RAD9B, TCTN1, ANAPC7, HVCN1, PPP1CC, MVK, FAM222A, FAM222A-AS1, TCHP, MIR4497, HELB, APPL2, NOPCHAP1, C12orf75, PDZRN4, NDUFS6, LOC728613, FAM78A, RNFT2, AIF1L, TMBIM4,
TMEM263, CRY1, RIC8B, LPCAT1, CFAP77, RPSAP52, IRX2, SPACA9, SETX, GTF3C5, CELP, ELK2AP, SART3, ISCU, FICD, CORO1C, TMEM119, SELPLG, LHX2, MIR601, CRB2, GAPVD1, PPTC7, MIR600, MIR600HG,
BRAP, STRBP, GPR21, CCDC63, GLTP, TRPV4, LOC100505978, TCP11L2, IRX4, FZD10, FZD10-AS1, MTERF2, IRAK3, RIMS2, TBC1D15, MRS2P2, TSPAN8, COL5A1, NTNG2, GFI1B, ICE1, TSC1, RAB21, HCFC2, SSH1,
CCDC88C, ODF2, CERCAM, SLC25A25-AS1, PTGES2-DT, PTGES2, BBLN, TRUB2, SLC27A4, COQ4, URM1, GOLGA2, MIR219B, SWI5, MIR219A2, RABEPK, HSPA5, RPL35, WDR38, GOLGA1, ARPC5L, PAH, LINC00485, FBXW8, ASCL1,
FOXN3, ADGRD2, NR5A1, CKAP4, WASHC4, LOC100190940, NUP214, STPG3-AS1, STPG3, TPRN, SLC34A3, ANAPC2, TMEM203, TUBB4B, CYSRT1, RNF224, CIMIP2A, RNF208, SSNA1, NDOR1, NRARP, NELFB, TBC1D30, MIR3922, LINC02389,
MSRB3, AK8, PIWIL1, LOC100129034, MIR4278, NFYB, HMGA2, NT5DC3, ABO, SLC41A2, METAP2, HAL, ELK3, OLFML2A, CEL, H3-5, GLT8D2, UQCC6, MIR3652, HSP90B1, TDG, GNPTAB, DRAM1, SYCP3, MIR3685,
MIR331, GLE1, SLC25A25, NAIF1, ALDH1L2, CIZ1, MIR3154, MIR199B, PIP5KL1, EEIG1, DPM2, MIR181B2, MIR181A2, ST6GALNAC4, ST6GALNAC6, MIR181A2HG, NUAK1, RFX4, LOC100287944, GNS, ZER1, ASCL4, PRDM4, PWP1, LOC728739,
TRHDE-AS1, C12orf42, WSCD2, ENTPD8, NSMF, NOXA1, C9orf78, WIF1, LEMD3, RAPGEF1, WASHC3, NRON, USP44, LTA4H, CCDC38, MAPKAP1, RESF1, NEK6, CDK17, AMDHD1, SPIC, MTRR, FASTKD3, MIR2861, CDK9,
MIR3960, FPGS, MIR3911, CFAP157, PTRH1, STXBP1, TTC16, TOR2A, SH2D3C, ZBTB43, DNM1, SCAI, IGF1, RABGAP1, MIR4672, AK1, ZBTB34, LOC442132, MIR5700, CEP83-DT, ZDHHC12, LOC100506100, PKN3, DOLK, SH3GLB2,
ANGPTL2, PHYHD1, TBC1D13, SPOUT1, ENDOG, LRRC8A, SLC9A7P1, ASB6, NTMT1, PTGES, IPO8, TOR1B, TOR1A, LINC00941, MIR1251, MIR4303, MIR135A2, PBX3, ARL1, PSMB7, ADAMTS16, NUP37, SLC17A8, UTP20, MYBPC1,
CFAP90, ENG, SNORA65, RPL12, ZNF79, AMBP, MIR4458, RIN3, PMCH, KIF12, LCN2, PPP6C, CMKLR1, MIR4636, NR6A1, DYNC2I2, SPTAN1, ATP6V1G1, TMEM268, RASSF3, PNPLA7, LINC00963, MIR455, LINC02913, C9orf50,
SET, IER5L, KYAT1, NUP188, YARS2, TRHDE, TMPO-AS1, LOC643770, SINHCAF, FLJ13224, CAPRIN2, LGR5, SNORA53, GPR107, DENND5B-AS1, DDX11, NCS1, SNRPF, NTN4, SYT10, LOC100272217, SLC2A8, GAS2L3, CHPT1, DEPDC4,
SCYL2, LRSAM1, NIBAN2, CRAT, ALG10, POLE3, HDHD3, ALAD, MYO1H, BSPRY, C9orf43, NR2C1, MIR492, KRT19P2, NDUFA12, MIGA2, DOLPP1, PKP2, TMPO, PRRX2, SLC25A3, PARPBP, ASS1, AMN1, ETFBKMT,
DENND5B, ZNF84, ZNF140, GARNL3, DNM1L, CEP83, KERA, LUM, EPYC, CCER1, BLTP3B, STAB2, VEZT, TTC41P, PTPA, SLC31A2, APAF1, FKBP15, PRPF4, RNF183, CDC26, LOC100505478, RGS3, IKBIP, WDR31,
RALGPS1, CLLU1, CLLU1-AS1, PLEKHG7, ACACB, MVB12B, FUBP3, DCN, LINC00615, ACTR6, FGD4, MIR4458HG, TESC, SLC31A1, FAM225A, NRXN3, NEDD1, ZFP37, USP20, OR2H2, SNORD32B, POLR3B, LMX1B, GOLGA2P5, MIR1827,
LRCOL1, ZNF618, MRPL42, SOCS2, SOCS2-AS1, WHRN, LAMC3, DDX11-AS1, AKNA, TOR4A, TSPAN11, ZNF10, TNFSF8, FNBP1, BTG1, AP3B1, NUDT4, ABTB3, MKRN9P, GUSBP1, OR1J2, OR1J1, OR1N2, OR1N1, OR1J4,
OR1L8, OR1L4, OR1L3, LINC00474, OR1L1, NTS, RASSF9, BRINP1, ZNF26, TRIM32, SNORA70C, TLR4, ORM1, POC1B-GALNT4, GALNT4, UBE2N, OR5C1, OR1K1, OR1Q1, OR1L6, OR1B1, MEGF9, CDK5RAP2, LHX6, P2RX2,
RLIG1, FAM225B, CEP290, TMTC3, ZC3H11D, LOC728084, ZNF605, PTGS1, RBM18, MRRF, GGTA1P, ANO4, FGD6, DENND1A, DUSP6, ATP2B1, FOXD4L3, ZNG1E, LOC100288842, PSMD5, KITLG, ATP2B1-AS1, TMCC3, COL27A1, ERGIC2,
FAR2, LINC02393, MANSC4, MRPS35, REP15, ATXN2, RBM19, LINC01619, SLC5A8, POC1B, LOC643339, LRRC37A5P, GNG10, UGCG, MIR4668, SUSD1, SHOC1, NCOR1P1, FBXW2, CUTALP, BMAL2, CDH10, TNC, PHF19, LOC100134868,
C5, EEA1, SLC46A2, MIR663AHG, MIR663A, KLF4, AKR1D1, MIR2278, MIR23B, MIR27B, MIR3074, MIR24-1, PGAM5, MIR147A, OVCH1, ZNF490, ADCY2, KLHL42, PTHLH, CST7, TRAF1, ACSS1, OR4C11, CNTRL, LOC729506,
GSN, FAM182B, OR13C4, OR13F1, GGTLC1, CST13P, CST8, ZNF268, RAD23B, OR2K2, ZNF337, CHFR, NANP, FANCC, STK38L, NINL, APMAP, ENTPD6, VSX1, LOC284798, OR13D1, LOC286367, OR13C9, STOM, NXT1,
CST2, CST4, CST3, CST9, OR13C8, OR13C3, CSTL1, FLJ33581, NR1H4

Set: SKMEL1
